Gene set: monoatomic cation transport
Species: Homo sapiens
Database: Harmonizome dataset GO Biological Process Annotations 2023
Description: The directed movement of cations, atoms or small molecules with a net positive charge, into, out of or within a cell, or between cells, by means of some agent such as a transporter or pore. (Gene Ontology, GO_0006812)
Link: http://amigo.geneontology.org/amigo/term/GO_0006812
Set type: biological process
Association: gene-biological process associations from curated gene annotations
Measurement: association by literature curation

Genes (43):
- ABCC9 (ATP binding cassette subfamily C member 9)
- ANO1 (anoctamin 1)
- ANO10 (anoctamin 10)
- ANO6 (anoctamin 6)
- ATP10D (ATPase phospholipid transporting 10D (putative))
- ATP1A2 (ATPase Na+/K+ transporting subunit alpha 2)
- ATP1B1 (ATPase Na+/K+ transporting subunit beta 1)
- CALHM1 (calcium homeostasis modulator 1)
- CHRNB1 (cholinergic receptor nicotinic beta 1 subunit)
- CLDN16 (claudin 16)
- CNGA1 (cyclic nucleotide gated channel subunit alpha 1)
- CNGA2 (cyclic nucleotide gated channel subunit alpha 2)
- CNGA3 (cyclic nucleotide gated channel subunit alpha 3)
- CNGA4 (cyclic nucleotide gated channel subunit alpha 4)
- CNGB1 (cyclic nucleotide gated channel subunit beta 1)
- CNGB3 (cyclic nucleotide gated channel subunit beta 3)
- GRIN1 (glutamate ionotropic receptor NMDA type subunit 1)
- GRIN2A (glutamate ionotropic receptor NMDA type subunit 2A)
- GRIN2B (glutamate ionotropic receptor NMDA type subunit 2B)
- GRIN2C (glutamate ionotropic receptor NMDA type subunit 2C)
- GRIN2D (glutamate ionotropic receptor NMDA type subunit 2D)
- HCN4 (hyperpolarization activated cyclic nucleotide gated potassium channel 4)
- LRP2 (LDL receptor related protein 2)
- MCOLN1 (mucolipin TRP cation channel 1)
- NDFIP1 (Nedd4 family interacting protein 1)
- NDFIP2 (Nedd4 family interacting protein 2)
- PANX1 (pannexin 1)
- PANX2 (pannexin 2)
- PANX3 (pannexin 3)
- PIEZO1 (piezo type mechanosensitive ion channel component 1 (Er blood group))
- PIEZO2 (piezo type mechanosensitive ion channel component 2)
- PKD1L3 (polycystin 1 like 3, transient receptor potential channel interacting)
- PKD2L1 (polycystin 2 like 1, transient receptor potential cation channel)
- SLC11A1 (solute carrier family 11 member 1)
- SLC29A4 (solute carrier family 29 member 4)
- SLC39A1 (solute carrier family 39 member 1)
- SLC41A1 (solute carrier family 41 member 1)
- TMEM63C (transmembrane protein 63C)
- TRPC6 (transient receptor potential cation channel subfamily C member 6)
- TRPM1 (transient receptor potential cation channel subfamily M member 1)
- TRPM3 (transient receptor potential cation channel subfamily M member 3)
- TRPM6 (transient receptor potential cation channel subfamily M member 6)
- TRPM7 (transient receptor potential cation channel subfamily M member 7)
